769-P
Homo sapiens, Harmonizome dataset Sanger Dependency Map Cancer Cell Line Proteomics

cell line derived from Kidney Carcinoma Tumour (Cell Model Passports, SIDM00803)

Link: https://cellmodelpassports.sanger.ac.uk/passports/SIDM00803
Set type: cell line
Association: gene-cell line associations by differential expression of genes across cell lines
Measurement: protein expression by mass spectrometry

Higher abundance (97):
- ABCC4 (ATP binding cassette subfamily C member 4 (PEL blood group))
- ABR (ABR activator of RhoGEF and GTPase)
- ACADL (acyl-CoA dehydrogenase long chain)
- ADAM1A (ADAM metallopeptidase domain 1A (pseudogene))
- AGPAT2 (1-acylglycerol-3-phosphate O-acyltransferase 2)
- AKAP12 (A-kinase anchoring protein 12)
- AMMECR1 (AMMECR nuclear protein 1)
- ANAPC7 (anaphase promoting complex subunit 7)
- ANXA4 (annexin A4)
- ARFGAP1 (ARF GTPase activating protein 1)
- ASPA (aspartoacylase)
- BAZ2A (bromodomain adjacent to zinc finger domain 2A)
- BMP2K (BMP2 inducible kinase)
- CCDC50 (coiled-coil domain containing 50)
- CD2AP (CD2 associated protein)
- CDC26 (cell division cycle 26)
- CDKN2AIP (CDKN2A interacting protein)
- COL6A1 (collagen type VI alpha 1 chain)
- CRYZ (crystallin zeta)
- CTTNBP2NL (CTTNBP2 N-terminal like)
- DCAF6 (DDB1 and CUL4 associated factor 6)
- DNM2 (dynamin 2)
- DPYSL3 (dihydropyrimidinase like 3)
- DPYSL4 (dihydropyrimidinase like 4)
- EIF6 (eukaryotic translation initiation factor 6)
- EREG (epiregulin)
- GLRX3 (glutaredoxin 3)
- GNL1 (G protein nucleolar 1)
- GRSF1 (G-rich RNA sequence binding factor 1)
- HAVCR1 (hepatitis A virus cellular receptor 1)
- HGS (hepatocyte growth factor-regulated tyrosine kinase substrate)
- HOMER3 (homer scaffold protein 3)
- HSPA4L (heat shock protein family A (Hsp70) member 4 like)
- HSPA9 (heat shock protein family A (Hsp70) member 9)
- ITM2B (integral membrane protein 2B)
- L3MBTL3 (L3MBTL histone methyl-lysine binding protein 3)
- LACTB2 (lactamase beta 2)
- LAMTOR5 (late endosomal/lysosomal adaptor, MAPK and MTOR activator 5)
- LINC00919 (long independently transcribed non-coding RNA 919)
- LOC105371637 (uncharacterized LOC105371637)
- LPP (LIM domain containing preferred translocation partner in lipoma)
- MACF1 (microtubule actin crosslinking factor 1)
- MAP7D1 (MAP7 domain containing 1)
- MARS2 (methionyl-tRNA synthetase 2, mitochondrial)
- MCRIP2 (MAPK regulated corepressor interacting protein 2)
- METAP1 (methionyl aminopeptidase 1)
- METTL15 (methyltransferase 15, mitochondrial 12S rRNA N4-cytidine)
- MPP1 (MAGUK p55 scaffold protein 1)
- MTFR2 (mitochondrial fission regulator 2)
- MTRF1L (mitochondrial translation release factor 1 like)
- MYH11 (myosin heavy chain 11)
- NCS1 (neuronal calcium sensor 1)
- NOTCH4 (notch receptor 4)
- NPM1 (nucleophosmin 1)
- NUDT9 (nudix hydrolase 9)
- PACSIN2 (protein kinase C and casein kinase substrate in neurons 2)
- PARD3 (par-3 family cell polarity regulator)
- PCBD1 (pterin-4 alpha-carbinolamine dehydratase 1)
- PDLIM7 (PDZ and LIM domain 7)
- PDXK (pyridoxal kinase)
- PDZD11 (PDZ domain containing 11)
- POP1 (POP1 ribonuclease P/MRP subunit)
- POU6F2 (POU class 6 homeobox 2)
- RALB (RAS like proto-oncogene B)
- RANGAP1 (Ran GTPase activating protein 1)
- RASAL2 (RAS protein activator like 2)
- RBPMS (RNA binding protein, mRNA processing factor)
- RNF185 (ring finger protein 185)
- RPS27A (ribosomal protein S27a)
- RUFY1 (RUN and FYVE domain containing 1)
- SCAF1 (SR-related CTD associated factor 1)
- SLC39A11 (solute carrier family 39 member 11)
- SLC4A2 (solute carrier family 4 member 2)
- SMTN (smoothelin)
- SNORA49 (small nucleolar RNA, H/ACA box 49)
- SPATS2L (spermatogenesis associated serine rich 2 like)
- SPDL1 (spindle apparatus coiled-coil protein 1)
- SQSTM1 (sequestosome 1)
- STAU2 (staufen double-stranded RNA binding protein 2)
- STX7 (syntaxin 7)
- TAMM41 (TAM41 mitochondrial translocator assembly and maintenance homolog)
- TAOK3 (TAO kinase 3)
- TJP2 (tight junction protein 2)
- TMEM9 (transmembrane protein 9)
- TNFRSF10B (TNF receptor superfamily member 10b)
- TRUB1 (TruB pseudouridine synthase family member 1)
- UACA (uveal autoantigen with coiled-coil domains and ankyrin repeats)
- UBAP2 (ubiquitin associated protein 2)
- UGDH (UDP-glucose 6-dehydrogenase)
- URI1 (URI1 prefoldin like chaperone)
- USP21 (ubiquitin specific peptidase 21)
- USP9X (ubiquitin specific peptidase 9 X-linked)
- UXS1 (UDP-glucuronate decarboxylase 1)
- VCL (vinculin)
- WDR55 (WD repeat domain 55)
- YTHDF3 (YTH N6-methyladenosine RNA binding protein F3)
- ZC3H7B (zinc finger CCCH-type containing 7B)

Lower abundance (98):
- ALDH5A1 (aldehyde dehydrogenase 5 family member A1)
- ANAPC5 (anaphase promoting complex subunit 5)
- MED1 (mediator complex subunit 1)
- SF3B6 (splicing factor 3b subunit 6)
- NT5DC2 (5'-nucleotidase domain containing 2)
- CLGN (calmegin)
- ATP6AP2 (ATPase H+ transporting accessory protein 2)
- SPTBN2 (spectrin beta, non-erythrocytic 2)
- CPT1A (carnitine palmitoyltransferase 1A)
- DNASE2 (deoxyribonuclease 2, lysosomal)
- GXYLT1 (glucoside xylosyltransferase 1)
- IL16 (interleukin 16)
- SSRP1 (structure specific recognition protein 1)
- PIK3R2 (phosphoinositide-3-kinase regulatory subunit 2)
- BCAT2 (branched chain amino acid transaminase 2)
- CPVL (carboxypeptidase vitellogenic like)
- CADM1 (cell adhesion molecule 1)
- MT-ATP6 (mitochondrially encoded ATP synthase 6)
- KAT7 (lysine acetyltransferase 7)
- PPP4C (protein phosphatase 4 catalytic subunit)
- DHX40 (DEAH-box helicase 40)
- ISG20L2 (interferon stimulated exonuclease gene 20 like 2)
- KMT2A (lysine methyltransferase 2A)
- LOC442389
- NCR3LG1 (natural killer cell cytotoxicity receptor 3 ligand 1)
- TIMM22 (translocase of inner mitochondrial membrane 22)
- CNOT4 (CCR4-NOT transcription complex subunit 4)
- TRAPPC6A (trafficking protein particle complex subunit 6A)
- PEX1 (peroxisomal biogenesis factor 1)
- ING5 (inhibitor of growth family member 5)
- STK11IP (serine/threonine kinase 11 interacting protein)
- FERMT3 (FERM domain containing kindlin 3)
- CTNNBL1 (catenin beta like 1)
- VPS72 (vacuolar protein sorting 72 homolog)
- DLG3 (discs large MAGUK scaffold protein 3)
- HNRNPR (heterogeneous nuclear ribonucleoprotein R)
- ZCCHC9 (zinc finger CCHC-type containing 9)
- CRYBB1 (crystallin beta B1)
- SUPT16H (SPT16 homolog, facilitates chromatin remodeling subunit)
- NFRKB (nuclear factor related to kappaB binding protein)
- HYOU1 (hypoxia up-regulated 1)
- VMA21 (vacuolar ATPase assembly factor VMA21)
- EMC6 (ER membrane protein complex subunit 6)
- HSD3B1 (hydroxy-delta-5-steroid dehydrogenase, 3 beta- and steroid delta-isomerase 1)
- VMA22 (vacuolar ATPase assembly factor VMA22)
- CRELD2 (CRELD disulfide isomerase 2)
- PBRM1 (polybromo 1)
- SMG1 (SMG1 nonsense mediated mRNA decay associated PI3K related kinase)
- DNTTIP1 (deoxynucleotidyltransferase terminal interacting protein 1)
- SLC25A46 (solute carrier family 25 member 46)
- INTS4 (integrator complex subunit 4)
- DCXR (dicarbonyl and L-xylulose reductase)
- BIRC5 (baculoviral IAP repeat containing 5)
- SMCHD1 (structural maintenance of chromosomes flexible hinge domain containing 1)
- SRSF5 (serine and arginine rich splicing factor 5)
- FAM177A1 (family with sequence similarity 177 member A1)
- DHX8 (DEAH-box helicase 8)
- IFI44L (interferon induced protein 44 like)
- GSE1 (Gse1 coiled-coil protein)
- YIPF6 (Yip1 domain family member 6)
- EIF2B1 (eukaryotic translation initiation factor 2B subunit alpha)
- PPP6R2 (protein phosphatase 6 regulatory subunit 2)
- ATP2B4 (ATPase plasma membrane Ca2+ transporting 4)
- PCDHB4 (protocadherin beta 4)
- DNAH6 (dynein axonemal heavy chain 6)
- HINT2 (histidine triad nucleotide binding protein 2)
- CUL4B (cullin 4B)
- PIGR (polymeric immunoglobulin receptor)
- MINPP1 (multiple inositol-polyphosphate phosphatase 1)
- HNF1A (HNF1 homeobox A)
- HP1BP3 (heterochromatin protein 1 binding protein 3)
- KRAS (KRas proto-oncogene, GTPase)
- VGF (VGF nerve growth factor inducible)
- ACADSB (acyl-CoA dehydrogenase short/branched chain)
- RBM25 (RNA binding motif protein 25)
- ZW10 (zw10 kinetochore protein)
- TNC (tenascin C)
- PVOP2 (Pelvic organ prolapse, susceptibility to, 2)
- ERLEC1 (endoplasmic reticulum lectin 1)
- AKAP9 (A-kinase anchoring protein 9)
- PABPN1 (poly(A) binding protein nuclear 1)
- DHRS4 (dehydrogenase/reductase 4)
- LRRC37A5P (leucine rich repeat containing 37 member A5, pseudogene)
- RAB34 (RAB34, member RAS oncogene family)
- EVA1A (eva-1 homolog A, regulator of programmed cell death)
- VAMP5 (vesicle associated membrane protein 5)
- POGLUT1 (protein O-glucosyltransferase 1)
- STX18 (syntaxin 18)
- TMED2 (transmembrane p24 trafficking protein 2)
- SNX7 (sorting nexin 7)
- GLA (galactosidase alpha)
- KRT2 (keratin 2)
- CNNM4 (cyclin and CBS domain divalent metal cation transport mediator 4)
- THOC2 (THO complex subunit 2)
- MIR513A1 (microRNA 513a-1)
- RCC1 (regulator of chromosome condensation 1)
- TOP2B (DNA topoisomerase II beta)
- RRP9 (ribosomal RNA processing 9, U3 small nucleolar RNA binding protein)
